# WP_MODULATION_OF_PI3K_AKT_MTOR_SIGNALING_BY_BIOACTIVE_SPHINGOLIPIDS

Organism: Homo sapiens
Source: MSigDB 2026.2.Hs, WikiPathways

Modulation of PI3K Akt mTOR signaling by bioactive sphingolipids

Members (14):
- AKT1 (AKT serine/threonine kinase 1)
- ASAH2 (N-acylsphingosine amidohydrolase 2)
- CERK (ceramide kinase)
- CERS1 (ceramide synthase 1)
- HIF1A (hypoxia inducible factor 1 subunit alpha)
- IGF1R (insulin like growth factor 1 receptor)
- MTOR (mechanistic target of rapamycin kinase)
- NFKB1 (nuclear factor kappa B subunit 1)
- PIK3CA (phosphatidylinositol-4,5-bisphosphate 3-kinase catalytic subunit alpha)
- PLD1 (phospholipase D1)
- S1PR1 (sphingosine-1-phosphate receptor 1)
- S1PR3 (sphingosine-1-phosphate receptor 3)
- SPHK2 (sphingosine kinase 2)
- TSC1 (TSC complex subunit 1)

Exact source: WP5192
